Organism: Danio rerio
Source: Gene Ontology annotations
Aspect: biological process
Evidence codes: IGI genetic interaction; IMP mutant phenotype

Genes annotated directly (13):
- cdh5 (cadherin 5): acts upstream of or within, IMP PMID:20736288; IMP PMID:23000899
- krit1 (KRIT1 ankyrin repeat containing): acts upstream of or within, IMP PMID:20926893
- marcksl1a (MARCKS-like 1a): acts upstream of or within, IMP PMID:33127887
- marcksl1b (MARCKS-like 1b): acts upstream of or within, IMP PMID:33127887
- msna (moesin a): acts upstream of or within, IMP PMID:20736288
- pard3ab (par-3 family cell polarity regulator alpha, b): acts upstream of or within, IMP PMID:28790366
- ppp2r2aa (protein phosphatase 2, regulatory subunit B, alpha a): acts upstream of or within, IGI with ZFIN:ZDB-MRPHLNO-131108-3, ZFIN:ZDB-MRPHLNO-131108-4 PMID:23955003
- ppp2r2ab (protein phosphatase 2, regulatory subunit B, alpha b): acts upstream of or within, IGI with ZFIN:ZDB-MRPHLNO-131108-3, ZFIN:ZDB-MRPHLNO-131108-4 PMID:23955003
- ptprbl (protein tyrosine phosphatase receptor type B, like): acts upstream of or within, IMP PMID:23575676
- rasa3 (RAS p21 protein activator 3): acts upstream of or within, IMP PMID:29381707
- sh3kbp1 (SH3-domain kinase binding protein 1): acts upstream of or within, IGI with sh3gl3b PMID:23539215; IMP PMID:23539215
- sytl2a (synaptotagmin-like 2a): acts upstream of or within, IGI with sytl2b PMID:33853352; IMP PMID:33853352
- sytl2b (synaptotagmin-like 2b): acts upstream of or within, IGI with sytl2a PMID:33853352; IMP PMID:33853352

GO term: blood vessel lumenization
The process in which a developing blood vessel forms an endothelial lumen through which blood will flow.
Identifier: GO:0072554
Parent terms: is a endothelial tube morphogenesis; part of blood vessel morphogenesis
Child terms with annotated genes: blood vessel lumen ensheathment (1)
